Organism: Macaca mulatta
Source: Gene Ontology annotations
Aspect: molecular function
Evidence codes: IEA electronic annotation

Genes annotated directly (1):
- SLC43A1 (solute carrier family 43 member 1): enables, IEA

GO term: L-valine transmembrane transporter activity
Enables the transfer of L-valine from one side of a membrane to the other. L-valine is 2-amino-3-methylbutanoic acid.
Identifier: GO:0005304
Parent terms: is a neutral L-amino acid transmembrane transporter activity; is a L-amino acid transmembrane transporter activity; is a branched-chain amino acid transmembrane transporter activity
